# ESCRT III complex

Organism: Danio rerio
Source: Gene Ontology annotations
Aspect: cellular component
Evidence codes: IBA biological aspect of ancestor; ISS sequence or structural similarity

A complex with membrane scission activity that plays a major role in many processes where membranes are remodelled - including endosomal transport (vesicle budding), nuclear envelope organisation (membrane closure, mitotic bridge cleavage), and cytokinesis (abscission).

Genes annotated directly (2):
- chmp4ba (charged multivesicular body protein 4Ba): part of, ISS; IBA
- chmp7 (charged multivesicular body protein 7): part of, ISS; IBA

Genes annotated directly: part of, IBA (9):
chmp6b, chmp1a, chmp5b, chmp2bb, chmp2ba, chmp4bb, chmp3, chmp1b, chmp2a

Identifier: GO:0000815
Parent terms: is a ESCRT complex; is a membrane protein complex; part of endosome membrane
